Organism: Homo sapiens
Source: Harmonizome dataset ENCODE Transcription Factor Binding Site Profiles (part 2 of 2)
Set type: transcription factor binding site profile
Association: gene-transcription factor binding site profile associations by binding of transcription factor near transcription start site of gene in cell line
Measurement: transcription factor DNA-binding by ChIP-seq

Genes, continued:
MYL12A MYL12B MYL6 MYL6B MYLIP MYLK-AS1 MYNN MYO18A MYO18B MYO19 MYO1C MYO9A MYO9B MYSM1 MZT2A MZT2B N4BP1 N4BP2 N4BP2L2 NAA15 NAA35 NAA38 NAA40 NAA50 NAB2
NABP1 NACA NACC1 NADK NADK2 NAE1 NAF1 NAGK NAMPT NANP NANS NAP1L1 NAP1L4 NAPEPLD NAPRT NARF NARS1 NASP NAT10 NAXE NBAS NBEAL2 NBN NBPF1 NBR1
NBR2 NCAPD2 NCAPD3 NCAPG NCAPG2 NCAPH NCAPH2 NCBP1 NCBP2 NCBP3 NCDN NCK1 NCKAP1 NCLN NCOA3 NCOA4 NCOA5 NCOA7 NCOR1 NCR3LG1 NCSTN NDC1 NDC80 NDE1 NDEL1
NDUFA1 NDUFA10 NDUFA11 NDUFA12 NDUFA13 NDUFA2 NDUFA3 NDUFA5 NDUFA6 NDUFA7 NDUFA9 NDUFAF1 NDUFAF3 NDUFAF4 NDUFAF5 NDUFAF7 NDUFAF8 NDUFB1 NDUFB10 NDUFB11 NDUFB2 NDUFB5 NDUFB6 NDUFB7 NDUFB9
NDUFC1 NDUFC2 NDUFC2-KCTD14 NDUFS1 NDUFS3 NDUFS5 NDUFS6 NDUFS7 NDUFS8 NDUFV1 NDUFV2 NDUFV3 NECAB3 NECAP1 NECAP2 NEK1 NEK2 NEK4 NEK7 NEK8 NEK9 NELFB NEMF NEMP1 NENF
NEU1 NEU3 NEURL2 NFAT5 NFATC3 NFE2 NFE2L1 NFE2L2 NFKB1 NFKBIA NFKBIL1 NFS1 NFU1 NFX1 NFXL1 NFYA NFYB NFYC NGRN NHLRC2 NHP2 NIBAN1 NIF3L1 NIFK NIP7
NIPA2 NIPBL NISCH NIT1 NKAPD1 NKAPP1 NKIRAS1 NKIRAS2 NKRF NKTR NLE1 NMD3 NME1 NME1-NME2 NME2 NME3 NME6 NMNAT1 NMRAL1 NMT1 NNMT NNT NOA1 NOAZFP NOB1
NOC2L NOC4L NOCT NOL10 NOL11 NOL7 NOL8 NOL9 NOLC1 NOM1 NONO NOP10 NOP14 NOP14-AS1 NOP16 NOP2 NOP53 NOP56 NOP58 NOSIP NPAS4 NPAT NPC1 NPM1 NQO1
NR1H2 NR1H3 NR2C1 NR2C2AP NR4A2 NRAS NRBF2 NRBP1 NRDC NRDE2 NRF1 NRTN NSA2 NSD2 NSD3 NSFL1C NSL1 NSMAF NSMCE1 NSMCE2 NSRP1 NSUN2 NSUN3 NSUN4 NSUN5
NSUN6 NT5C NT5C3A NT5DC2 NT5M NTAQ1 NTMT1 NUBP1 NUCB2 NUCKS1 NUCLEOLIN NUDC NUDCD1 NUDCD2 NUDCD3 NUDT1 NUDT13 NUDT15 NUDT19 NUDT2 NUDT21 NUDT22 NUDT3 NUDT5 NUDT6
NUDT8 NUDT9 NUF2 NUFIP2 NUMBL NUP107 NUP133 NUP153 NUP155 NUP160 NUP188 NUP205 NUP35 NUP37 NUP42 NUP54 NUP58 NUP62 NUP62CL NUP85 NUP88 NUP98 NUSAP1 NUTF2 NVL
NXF1 NXT1 NXT2 OARD1 OAT OAZ1 OAZ3 OBI1 OBSL1 OCEL1 OCIAD1 ODAD1 ODAD4 ODR4 OFD1 OGA OGDH OGFOD1 OGFOD2 OGFOD3 OGG1 OGT OIP5 OIP5-AS1 OLA1
OLMALINC OMA1 OPA1 OPA3 OPN1SW OPN3 OR51B5 OR52A1 OR52A5 ORAI3 ORC1 ORC2 ORC3 ORC5 ORC6 ORMDL1 ORMDL2 OSBPL3 OSBPL8 OSCAR OSER1 OSGEP OSGEPL1 OSGIN1 OSR2
OST4 OSTC OTUB1 OTUD3 OTUD5 OTUD6B OTUD7B OTULIN OVCA2 OXA1L OXCT1 OXLD1 OXNAD1 OXSR1 P2RX4 P2RX6 P2RY1 P2RY11 P3H1 P4HA1 P4HB PA2G4 PAAF1 PABIR1 PABPC1
PABPC1L PABPC4 PABPN1 PACRGL PAF1 PAFAH1B2 PAFAH1B3 PAFAH2 PAGR1 PAICS PAIP1 PAIP2 PAK1IP1 PAK2 PALB2 PAN2 PAN3 PAN3-AS1 PANK3 PAPOLA PAPOLG PAQR4 PAQR6 PARK7 PARL
PARN PARP1 PARP2 PARP4 PARPBP PATL1 PAXBP1 PAXBP1-AS1 PAXIP1 PAXX PBDC1 PBLD PBRM1 PCBD2 PCBP1 PCBP1-AS1 PCBP2 PCCB PCED1B PCF11 PCGF1 PCGF2 PCGF5 PCID2 PCIF1
PCLAF PCM1 PCMT1 PCMTD1 PCNA-AS1 PCNP PCNT PCNX4 PCYT1A PDAP1 PDCD10 PDCD11 PDCD2 PDCD2L PDCD6 PDCD6IP PDCD7 PDCL PDCL3 PDE12 PDE3B PDE4A PDE7A PDE8A PDF
PDHB PDHX PDIA3 PDIA4 PDIK1L PDK1 PDLIM5 PDLIM7 PDRG1 PDS5A PDSS1 PDSS2 PDXDC1 PDXK PDXP PDZD8 PDZD9 PEAK1 PEBP1 PEDS1 PEDS1-UBE2V1 PEF1 PELP1 PEMT PER2
PEX1 PEX11G PEX12 PEX13 PEX16 PEX19 PEX2 PEX3 PEX39 PEX6 PEX7 PFDN2 PFDN4 PFDN5 PFKFB1 PFKFB2 PFKFB4 PFKM PFN1 PGAM5 PGAP2 PGAP3 PGBD2 PGBD4 PGD
PGK1 PGLS PGM2 PGM3 PGP PGPEP1 PGRMC1 PGRMC2 PGS1 PHACTR4 PHAX PHB2 PHC3 PHF1 PHF10 PHF12 PHF13 PHF14 PHF19 PHF23 PHF6 PHF8 PHIP PHKA2 PHKB
PHKG2 PHLDA2 PHLDB1 PHPT1 PHRF1 PHTF1 PHTF2 PI4KA PIAS4 PIDD1 PIERCE1 PIEZO1 PIF1 PIGB PIGF PIGG PIGH PIGK PIGL PIGO PIGP PIGS PIGT PIGU PIGV
PIGW PIGY PIH1D1 PIH1D2 PIK3R3 PIK3R4 PIKFYVE PILRB PIM1 PIM3 PIN1 PINX1 PIP4K2B PIP5KL1 PITHD1 PITRM1 PITX1 PJA2 PJVK PKD1L2 PKD2L2 PKIB PKM PKMYT1 PKN2
PKNOX1 PKP3 PLAA PLAAT3 PLAG1 PLAGL1 PLAGL2 PLEKHA8 PLEKHA8P1 PLEKHB2 PLEKHF2 PLEKHG2 PLEKHJ1 PLEKHM3 PLK1 PLK3 PLK4 PLOD1 PLPBP PLPPR3 PLS1 PLSCR1 PLSCR2 PLXNB3 PMAIP1
PMEL PMF1 PMF1-BGLAP PMM1 PMM2 PMPCA PMPCB PMS1 PMS2 PMS2P1 PMS2P3 PMS2P4 PMS2P5 PMVK PNISR PNKP PNMA1 PNMT PNN PNO1 PNP PNPLA2 PNPLA4 PNPLA8 PNPO
PNPT1 PNRC2 POC1A POC5 POFUT1 POFUT2 POFUT3 POFUT4 POGK POGLUT1 POGLUT3 POLA2 POLB POLD1 POLD3 POLDIP2 POLDIP3 POLE POLE3 POLE4 POLG POLG2 POLH POLI POLM
POLR1A POLR1B POLR1C POLR1D POLR1E POLR1G POLR1H POLR2A POLR2B POLR2C POLR2D POLR2E POLR2G POLR2H POLR2I POLR2J POLR2J3 POLR2K POLR2L POLR2M POLR3A POLR3B POLR3C POLR3D POLR3E
POLR3G POLR3GL POLR3K POM121 POM121C POMK POMT2 PON2 POP1 POP4 POP5 POP7 POR POT1 POU2F1 POU2F3 POU6F1 PPA1 PPA2 PPAN PPAN-P2RY11 PPARGC1B PPAT PPBPP2 PPCDC
PPDPF PPFIA3 PPHLN1 PPIA PPIB PPID PPIE PPIEL PPIF PPIG PPIH PPIL1 PPIL2 PPIL3 PPIL4 PPM1B PPM1D PPM1F PPM1G PPME1 PPOX PPP1CA PPP1CB PPP1CC PPP1R12A
PPP1R12B PPP1R12C PPP1R13L PPP1R14B PPP1R15A PPP1R15B PPP1R2 PPP1R21 PPP1R27 PPP1R35 PPP1R37 PPP1R3D PPP1R3E PPP1R8 PPP2CA PPP2CB PPP2R1A PPP2R1B PPP2R3B PPP2R3C PPP2R5A PPP2R5B PPP2R5C PPP3CB PPP3CC
PPP3R1 PPP4C PPP4R3A PPP4R3B PPP5C PPP6C PPP6R1 PPP6R3 PPRC1 PPWD1 PQBP1 PRADC1 PRAME PRC1 PRCP PRDM10 PRDM10-DT PRDM4 PRDX1 PRDX2 PRDX3 PRDX5 PRELID1 PRELID3A PRH1-PRR4
PRICKLE3 PRIM1 PRIM2 PRKAA1 PRKAB1 PRKAG1 PRKAR1B PRKCI PRKCQ PRKDC PRKRA PRKRIP1 PRMT1 PRMT2 PRMT2IP PRMT3 PRMT5 PRMT6 PRMT7 PRMT9 PROCA1 PRORP PRORSD1P PRP4K PRPF18
PRPF19 PRPF3 PRPF31 PRPF38A PRPF38B PRPF4 PRPF40A PRPF40B PRPF6 PRPS1 PRR11 PRR12 PRR13 PRR14 PRR14L PRR19 PRR7 PRRC1 PRRC2C PRRG2 PRRT2 PRSS16 PRSS30P PRXL2B PSAP
PSEN2 PSMA1 PSMA2 PSMA3 PSMA3-AS1 PSMA4 PSMA5 PSMB1 PSMB10 PSMB2 PSMB3 PSMB4 PSMB6 PSMB7 PSMC1 PSMC2 PSMC3 PSMC3IP PSMC4 PSMC5 PSMC6 PSMD1 PSMD10 PSMD11 PSMD12
PSMD13 PSMD14 PSMD3 PSMD4 PSMD5 PSMD6 PSMD7 PSMD8 PSMD9 PSME3 PSMG1 PSMG3 PSPC1 PSPH PSRC1 PSTK PTAR1 PTBP1 PTBP3 PTCD1 PTCD2 PTCD3 PTDSS1 PTDSS2 PTGES3
PTGR2 PTK2B PTMA PTMS PTOV1 PTP4A1 PTP4A2 PTPA PTPDC1 PTPMT1 PTPN11 PTPN12 PTPN18 PTPN2 PTPN23 PTPN7 PTPRVP PTRH2 PTRHD1 PTS PTTG1 PUF60 PUM1 PUM3 PURB
PURG PUS1 PUS10 PUS3 PUS7 PUS7L PUSL1 PWP1 PWP2 PXMP2 PXT1 PYCR1 PYCR2 PYCR3 PYGO2 PYM1 QKI QNG1 QPCTL QRICH1 QSER1 QSOX1 QTGAL QTRT1 R3HDM1
RAB10 RAB11A RAB11FIP1 RAB14 RAB18 RAB1A RAB21 RAB24 RAB2A RAB30 RAB33B RAB34 RAB35 RAB3GAP1 RAB3GAP2 RAB40C RAB5A RAB5B RAB5IF RAB8A RAB9A RABEP2 RABEPK RABGAP1L RABGEF1
RABGGTA RABGGTB RABIF RABL6 RAC2 RACK1 RAD1 RAD17 RAD18 RAD23A RAD23B RAD50 RAD51 RAD51C RAD52 RAD54L RAD9B RAE1 RAF1 RALA RALBP1 RALGDS RALY RAN RANBP1
RANBP2 RANBP3 RANBP6 RANBP9 RAP1GAP RAP1GDS1 RAP2B RAPGEF6 RARS1 RARS2 RASA1 RASA2 RAVER1 RB1 RBBP4 RBBP5 RBBP6 RBBP7 RBBP8 RBL1 RBL2 RBM10 RBM12 RBM12B RBM12B-AS1
RBM14 RBM14-RBM4 RBM15 RBM17 RBM18 RBM22 RBM23 RBM25 RBM26 RBM26-AS1 RBM27 RBM28 RBM3 RBM33 RBM34 RBM38 RBM39 RBM4 RBM42 RBM43 RBM45 RBM48 RBM4B RBM5 RBM6
RBM7 RBM8A RBMX RBMXL1 RBPJ RBSN RBX1 RC3H2 RCC1L RCC2 RCCD1 RCE1 RCHY1 RCN2 RCOR1 RCOR3 RCSD1 RDH10 RDH11 RECQL5 REEP4 REPIN1 RERE RESF1 RETREG2
RETREG3 RETSAT REV1 REV3L REX1BD REXO1 REXO2 REXO4 RFC1 RFC2 RFC4 RFESD RFT1 RFWD3 RFX1 RFX3 RFXANK RGL1 RGL2 RGS5 RHAG RHBDD1 RHBDD3 RHBDL1 RHOA
RHOBTB3 RHOF RHOT1 RHOT2 RIBC1 RIC1 RIC8A RICTOR RIDA RIF1 RILP RIMOC1 RING1 RINT1 RIOK1 RIOK2 RIPK2 RIT1 RITA1 RLF RLIG1 RMDN1 RMDN3 RMI1 RMND1
RMND5B RNASEH1 RNASEH2C RND2 RNF10 RNF113A RNF114 RNF115 RNF121 RNF123 RNF126 RNF130 RNF138 RNF139 RNF141 RNF145 RNF146 RNF149 RNF151 RNF166 RNF168 RNF181 RNF187 RNF19B RNF216
RNF217 RNF32 RNF32-DT RNF34 RNF4 RNF41 RNF44 RNF6 RNF7 RNFT1 RNGTT RNH1 RNMT RNPC3 RNPS1 RNU11 RNU12 RNU4ATAC RO60 ROMO1 RP9P RPA2 RPAIN RPAP1 RPAP2
RPAP3 RPF1 RPF2 RPIA RPL10 RPL10A RPL11 RPL12 RPL13 RPL13A RPL13AP5 RPL14 RPL15 RPL17 RPL17-C18orf32 RPL18 RPL18A RPL19 RPL21 RPL21P28 RPL22 RPL22L1 RPL23 RPL23A RPL23AP53
RPL24 RPL26 RPL26L1 RPL27 RPL27A RPL28 RPL29 RPL3 RPL30 RPL31 RPL32 RPL32P3 RPL34 RPL35 RPL35A RPL36A RPL36A-HNRNPH2 RPL36AL RPL37 RPL37A RPL38 RPL39 RPL39L RPL4 RPL41
RPL5 RPL6 RPL7 RPL7A RPL7L1 RPL8 RPL9 RPLP0 RPLP1 RPLP2 RPN1 RPP14 RPP38 RPP38-DT RPP40 RPPH1 RPRD1A RPRD1B RPRD2 RPS10 RPS10-NUDT3 RPS11 RPS12 RPS13 RPS14
RPS15 RPS15A RPS16 RPS19 RPS2 RPS20 RPS21 RPS23 RPS24 RPS25 RPS26 RPS27 RPS27A RPS27L RPS28 RPS29 RPS3 RPS3A RPS4X RPS5 RPS6 RPS6KA3 RPS6KB1 RPS6KB2 RPS6KC1
RPS7 RPS8 RPS9 RPSA RPTOR RPUSD2 RPUSD3 RPUSD4 RRAGA RRAS RRM1 RRM2 RRM2B RRN3 RRN3P3 RRP1 RRP15 RRP1B RRP8 RSAD1 RSBN1 RSBN1L RSF1 RSL1D1 RSL24D1
RSPH3 RSRC1 RSRC2 RSRP1 RTCA RTEL1 RTEL1-TNFRSF6B RTF1 RTL10 RTL8C RTN3 RTN4 RTTN RUFY1 RUFY2 RUSF1 RUVBL2 RWDD1 RWDD2A RWDD2B RXYLT1 S100A11 S100A13 S100A2 S100PBP
S100Z SAAL1 SACK1A SACK1D SACK1E SACM1L SAE1 SAFB SAFB2 SAGE1 SAMD1 SAMD10 SAMD4B SAP18 SAP30BP SAR1A SAR1B SARAF SARNP SARS1 SARS2 SART1 SART3 SASS6 SAT1
SAV1 SAYSD1 SBDS SBDSP1 SBNO2 SCAF1 SCAF11 SCAF4 SCAF8 SCAMP1 SCAMP2 SCAMP3 SCAMP4 SCAND1 SCARNA16 SCARNA2 SCFD1 SCG5 SCLT1 SCNM1 SCO1 SCO2 SCRIB SCYL3 SDAD1
SDCBP SDCCAG8 SDE2 SDF2 SDF2L1 SDF4 SDHA SDHAF1 SDHAF2 SDHAF3 SDHAF4 SDHC SDHD SDR39U1 SEC11A SEC13 SEC14L1 SEC16A SEC22A SEC22B SEC22C SEC23B SEC24A SEC24C SEC31A
SEC61B SEC61G SEC62 SEC63 SECISBP2 SEH1L SELENOF SELENOH SELENOI SELENOK SELENOT SELENOW SEM1 SEMA4B SEMA4C SENP1 SENP3 SENP3-EIF4A1 SENP5 SENP6 SEPHS2 SEPSECS SEPT5-GP1BB SEPTIN1 SEPTIN11
SEPTIN2 SEPTIN7 SEPTIN7P2 SERAC1 SERBP1 SERF2 SERF2-C15ORF63 SERHL2 SERINC1 SERINC4 SERINC5 SERP1 SERPINB1 SERPINB9 SERPINH1 SERPINI1 SERTAD1 SERTAD2 SERTAD3 SESN1 SESN2 SETD1A SETD1B SETD2 SETD3
SETD4 SETD5 SETD6 SETD9 SETDB1 SETDB2 SETMAR SETX SF1 SF3A1 SF3A2 SF3A3 SF3B1 SF3B2 SF3B3 SF3B4 SF3B5 SF3B6 SFPQ SFR1 SFSWAP SFT2D1 SFT2D2 SFT2D3 SFXN5
SGF29 SGMS1 SGO1 SGSM2 SGSM3 SH2B1 SH2B3 SH3BGRL3 SH3BP5L SH3GLB1 SH3YL1 SHARPIN SHC1 SHCBP1 SHLD1 SHOC2 SHROOM1 SHTN1 SIKE1 SIL1 SIN3A SINHCAF SIPA1 SIRAL1 SIRT1
SIRT3 SIRT5 SIRT6 SIX5 SKA1 SKA2 SKA3 SKIC3 SKIC8 SKIDA1 SKP1 SKP2 SLAIN2 SLBP SLC10A3 SLC12A2 SLC13A3 SLC14A1 SLC15A4 SLC16A1 SLC16A13 SLC16A6 SLC18B1 SLC19A2 SLC1A5
SLC20A1 SLC22A4 SLC25A1 SLC25A10 SLC25A12 SLC25A13 SLC25A14 SLC25A16 SLC25A19 SLC25A21 SLC25A28 SLC25A3 SLC25A32 SLC25A35 SLC25A36 SLC25A37 SLC25A38 SLC25A4 SLC25A40 SLC25A42 SLC25A44 SLC25A45 SLC25A46 SLC25A5 SLC25A5-AS1
SLC25A51 SLC25A53 SLC25A6 SLC26A1 SLC26A2 SLC27A5 SLC29A2 SLC2A1 SLC2A3 SLC30A1 SLC30A5 SLC30A6 SLC30A7 SLC30A9 SLC33A1 SLC33A2 SLC35A1 SLC35A2 SLC35A4 SLC35A5 SLC35B2 SLC35B3 SLC35B4 SLC35E1 SLC35E2B
SLC35E3 SLC35F2 SLC35F5 SLC35H1 SLC37A3 SLC38A1 SLC38A10 SLC38A2 SLC38A8 SLC39A1 SLC39A10 SLC39A13 SLC39A3 SLC39A6 SLC39A8 SLC3A2 SLC40A1 SLC43A3 SLC44A1 SLC45A3 SLC45A4 SLC4A1 SLC4A1AP SLC50A1 SLC52A2
SLC5A11 SLC5A6 SLC66A1 SLC66A3 SLC6A19 SLC6A6 SLC6A9 SLC71A1 SLC75A1 SLC7A11 SLC7A5P1 SLC7A5P2 SLC7A6 SLC7A6OS SLC9A1 SLC9A5 SLC9B1 SLEAR SLF1 SLFNL1 SLIRP SLMAP SLTM SLU7 SLX4
SLX4IP SLX9 SMAD2 SMAD4 SMARCA4 SMARCA5 SMARCAD1 SMARCB1 SMARCC1 SMARCD2 SMARCE1 SMC1A SMC2 SMC3 SMC4 SMC5 SMC6 SMCHD1 SMDT1 SMG5 SMG7 SMG7-AS1 SMG8 SMG9 SMIM11
SMIM12 SMIM14 SMIM15 SMIM20 SMIM29 SMIM7 SMIM8 SMNDC1 SMPD4 SMU1 SMURF1 SNAI1 SNAI3 SNAP29 SNAP47 SNAPC5 SNCG SND1 SNF8 SNHG1 SNHG11 SNHG12 SNHG15 SNHG20 SNHG29
SNHG32 SNHG4 SNHG5 SNHG6 SNHG7 SNHG8 SNHG9 SNIP1 SNORA10 SNORA13 SNORA14B SNORA16A SNORA17A SNORA17B SNORA18 SNORA21 SNORA24 SNORA25 SNORA26 SNORA2C SNORA32 SNORA33 SNORA3A SNORA3B SNORA4
SNORA40 SNORA44 SNORA50C SNORA52 SNORA56 SNORA57 SNORA6 SNORA61 SNORA62 SNORA63 SNORA64 SNORA65 SNORA67 SNORA70 SNORA71B SNORA71D SNORA71E SNORA78 SNORA7A SNORA84 SNORA9 SNORD101 SNORD104 SNORD105 SNORD105B
SNORD110 SNORD117 SNORD12 SNORD12B SNORD12C SNORD15A SNORD16 SNORD18A SNORD1C SNORD2 SNORD22 SNORD24 SNORD25 SNORD26 SNORD27 SNORD28 SNORD29 SNORD30 SNORD31 SNORD32A SNORD34 SNORD35A SNORD35B SNORD36A SNORD36B
SNORD36C SNORD38A SNORD38B SNORD42A SNORD42B SNORD43 SNORD44 SNORD45A SNORD45C SNORD46 SNORD47 SNORD48 SNORD49A SNORD49B SNORD4A SNORD4B SNORD5 SNORD50A SNORD50B SNORD52 SNORD54 SNORD55 SNORD57 SNORD58A SNORD58B
SNORD58C SNORD59A SNORD60 SNORD61 SNORD65 SNORD68 SNORD73A SNORD74 SNORD75 SNORD76 SNORD77 SNORD80 SNORD81 SNORD83B SNORD87 SNORD88A SNORD88B SNORD93 SNORD95 SNORD96A SNORD99 SNRNP200 SNRNP25 SNRNP27 SNRNP35
SNRNP40 SNRNP48 SNRNP70 SNRPA SNRPA1 SNRPB SNRPB2 SNRPC SNRPD1 SNRPD2 SNRPD3 SNRPE SNRPG SNTB2 SNU13 SNUPN SNX1 SNX11 SNX13 SNX14 SNX17 SNX19 SNX29 SNX3 SNX30
SNX33 SNX5 SOCS2 SOCS3 SOCS4 SOCS7 SOD1 SON SOS1 SP3 SP4 SPACA5 SPAG5 SPAG5-AS1 SPAG7 SPAG9 SPATA2 SPATS2 SPC24 SPCS2 SPCS3 SPDYC SPECC1 SPECC1L SPEN
SPEN-AS1 SPG11 SPHK1 SPHK2 SPI1 SPINK4 SPMIP8 SPN SPNS1 SPOPL SPOUT1 SPPL2A SPPL2B SPRED2 SPRTN SPRY4 SPRYD4 SPRYD7 SPSB2 SPTLC1 SPTY2D1 SQSTM1 SRA1 SRBD1 SRCAP
SRD5A1 SRD5A3 SREBF1 SREBF2 SREK1 SREK1IP1 SRF SRFBP1 SRM SRP14 SRP19 SRP54 SRP68 SRP72 SRP9 SRPK1 SRPRA SRRM1 SRRM2 SRRT SRSF1 SRSF10 SRSF11 SRSF2 SRSF3
SRSF4 SRSF5 SRSF6 SRSF7 SRSF8 SRSF9 SRXN1 SS18 SSB SSBP1 SSBP4 SSH1 SSNA1 SSR1 SSR3 SSR4 SSR4P1 SSU72 SSX2IP ST13 ST20 ST20-AS1 ST20-MTHFS ST3GAL3 ST7
ST7-AS1 ST7-OT4 ST7L STAG1 STAG2 STAG3L2 STAG3L4 STAM STAM2 STARD7 STAT1 STAT5A STAT5B STAT6 STAU2 STEEP1 STIL STIM1 STIP1 STK11 STK11IP STK16 STK17B STK26 STK3
STK35 STK4 STK40 STMN1 STMP1 STN1 STOM STOML1 STRADA STRADB STRAP STRIP2 STRN STRN3 STT3A STT3B STX10 STX16 STX16-NPEPL1 STX18 STX4 STX5 STX6 STXBP2 STXBP3
STXBP4 STXBP5 STYX STYXL1 SUB1 SUCO SUDS3 SUGCT SUGP1 SUGP2 SUGT1 SUGT1P1 SUMF2 SUMO2 SUMO3 SUPT16H SUPT3H SUPT4H1 SUPT5H SUPT6H SUPT7L SUPV3L1 SURF6 SUV39H1 SUV39H2
SUZ12 SVBP SWI5 SWT1 SYAP1 SYCE2 SYCP2L SYDE2 SYF2 SYNCRIP SYNGR2 SYNJ1 SYNRG SYP SYS1 SYS1-DBNDD2 SYVN1 SZRD1 SZT2 TAB1 TACC3 TACO1 TADA1 TADA2A TADA3
TAF1 TAF10 TAF11 TAF12 TAF13 TAF15 TAF1A TAF1B TAF1D TAF2 TAF4 TAF5 TAF6 TAF7 TAF8 TAF9 TAFAZZIN TAGLN2 TALDO1 TAMM41 TANGO2 TANGO6 TAOK1 TAOK2 TAOK3
TARBP2 TARDBP TARS1 TARS2 TARS3 TAS1R1 TATDN1 TATDN3 TAX1BP1 TAX1BP3 TBC1D10C TBC1D13 TBC1D14 TBC1D15 TBC1D17 TBC1D2 TBC1D22A TBC1D22B TBC1D31 TBC1D32 TBC1D5 TBC1D7 TBCA TBCB TBCC
TBCCD1 TBCE TBCK TBK1 TBL1X TBL2 TBL3 TBP TBPL1 TBX18 TBX19 TCAF1 TCAIM TCEA1 TCEANC2 TCERG1 TCF12 TCF25 TCF3 TCHP TCIRG1 TCP1 TCP11L2 TCTA TDG
TDP2 TEAD3 TECR TEDC2 TEFM TEKTIP1 TELO2 TEN1 TEN1-CDK3 TENT2 TENT4A TENT4B TEPSIN TERC TERF2IP TES TESMIN TET1 TEX10 TEX14 TEX30 TFAM TFAP4 TFB1M TFB2M
TFCP2 TFIP11 TFPT TFR2 TFRC TGDS TGFB1 TGIF2 TGIF2-RAB5IF TGOLN2 TGS1 THADA THAP1 THAP11 THAP2 THAP3 THAP5 THAP6 THAP8 THAP9 THBS3 THEM4 THG1L THNSL1 THOC1
THOC2 THOC5 THOC6 THRAP3 THRB THSD1P1 THUMPD2 THUMPD3 THYN1 TIA1 TIAL1 TICAM1 TICRR TIGD1 TIGD2 TIGD4 TIGD5 TIGD6 TIGD7 TIMELESS TIMM10 TIMM10B TIMM13 TIMM17A TIMM17B
TIMM21 TIMM29 TIMM44 TIMM50 TIMM8A TIMM8B TIMM9 TIMMDC1 TIMP1 TINAGL1 TINF2 TIPARP TIPARP-AS1 TIPIN TIPRL TJAP1 TJP1 TK1 TK2 TKFC TKT TLCD1 TLE2 TLE3 TLNRD1
TM2D1 TM2D3 TM4SF19 TM4SF19-DYNLT2B TM9SF2 TM9SF4 TMA16 TMA7 TMBIM4 TMBIM6 TMC8 TMCO1 TMCO6 TMED1 TMED10 TMED2 TMED5 TMED7 TMED7-TICAM2 TMED9 TMEM101 TMEM106B TMEM116 TMEM123 TMEM126A
TMEM128 TMEM129 TMEM131L TMEM134 TMEM135 TMEM138 TMEM147 TMEM14B TMEM14C TMEM161B TMEM165 TMEM167A TMEM167B TMEM168 TMEM17 TMEM170A TMEM175 TMEM177 TMEM179B TMEM18 TMEM183A TMEM183BP TMEM185B TMEM186 TMEM187
TMEM198B TMEM208 TMEM209 TMEM214 TMEM217 TMEM222 TMEM223 TMEM230 TMEM234 TMEM237 TMEM238 TMEM242 TMEM248 TMEM256 TMEM256-PLSCR3 TMEM258 TMEM259 TMEM267 TMEM37 TMEM38A TMEM39A TMEM39B TMEM41A TMEM41B TMEM43
TMEM50A TMEM50B TMEM59 TMEM60 TMEM62 TMEM63A TMEM63B TMEM64 TMEM68 TMEM69 TMEM74 TMEM79 TMEM87A TMEM87B TMEM9 TMEM97 TMEM9B TMPO TMPPE TMSB10 TMSB4X TMUB2 TMX1 TMX3 TNFAIP8
TNFRSF10A TNFRSF10A-DT TNFRSF10B TNFRSF12A TNFRSF1B TNFRSF6B TNFSF9 TNIK TNKS TNNC1 TNNI3 TNPO2 TNPO3 TNRC6B TNS2 TOB1 TOB2 TOB2P1 TOE1 TOMM20 TOMM22 TOMM40 TOMM5 TOMM6 TOMM7
TOMM70 TOP1 TOP2B TOP3B TOR1A TOR1AIP1 TOR1AIP2 TOR1B TOR4A TP53 TP53BP2 TP53I3 TPD52L2 TPI1 TPI1P2 TPK1 TPP2 TPR TPRKB TPT1 TPTEP1 TPX2 TRA2A TRA2B TRADD
TRAF2 TRAF3IP2-AS1 TRAF6 TRAFD1 TRAK2 TRAM1 TRAP1 TRAPPC10 TRAPPC12 TRAPPC13 TRAPPC14 TRAPPC2 TRAPPC4 TRAPPC6A TRAPPC6B TRAPPC8 TRAPPC9 TRIAP1 TRIB1 TRIB3 TRIM13 TRIM23 TRIM24 TRIM25 TRIM28
TRIM33 TRIM35 TRIM37 TRIM4 TRIM41 TRIM45 TRIM46 TRIM52 TRIM58 TRIM59 TRIM6 TRIM6-TRIM34 TRIM65 TRIM8 TRIP11 TRIP12 TRIP13 TRIP4 TRIP6 TRIR TRIT1 TRMO TRMT1 TRMT10A TRMT10C
TRMT11 TRMT112 TRMT13 TRMT1L TRMT2A TRMT2B TRMT61B TRNAU1AP TRNT1 TROAP TRPC4AP TRPM7 TRPT1 TRRAP TRUB1 TRUB2 TSACC TSC22D2 TSC22D4 TSEN15 TSEN2 TSEN34 TSEN54 TSFM TSG101
TSGA10 TSKU TSLIG1 TSLIG3B TSN TSNAX TSNAX-DISC1 TSPAN17 TSPAN31 TSPAN32 TSPAN4 TSPOAP1 TSPYL1 TSPYL4 TSR1 TSSC4 TSSK6 TSTD2 TTC1 TTC13 TTC14 TTC17 TTC21B TTC23 TTC3
TTC31 TTC32 TTC33 TTC4 TTC41P TTC9C TTF2 TTI1 TTI2 TTLL12 TTLL3 TTLL4 TTPAL TUBA1B TUBA1C TUBB1 TUBB2A TUBB4B TUBB6 TUBD1 TUBG1 TUBGCP5 TUBGCP6 TUFM TUSC2
TUT1 TVP23B TWF1 TWNK TXLNA TXLNG TXN TXN2 TXNDC11 TXNDC12 TXNDC15 TXNDC17 TXNDC9 TXNIP TXNL4A TXNL4B TXNRD2 TYK2 TYMS TYMSOS TYW1 TYW1B TYW2 TYW3 TYW5
U2AF1 U2AF2 U2SURP UAP1 UBA2 UBA52 UBA6 UBAC2 UBAC2-AS1 UBALD1 UBAP1 UBAP2 UBAP2L UBASH3A UBB UBC UBE2A UBE2B UBE2D1 UBE2D2 UBE2D3 UBE2D4 UBE2E3 UBE2F UBE2F-SCLY
UBE2G2 UBE2J1 UBE2K UBE2L3 UBE2M UBE2N UBE2Q1 UBE2Q2 UBE2Q2P1 UBE2R2 UBE2S UBE2T UBE2V2 UBE2W UBE2Z UBE3A UBE3B UBE4A UBE4B UBFD1 UBIAD1 UBL5 UBL7 UBLCP1 UBN1
UBN2 UBOX5 UBP1 UBQLN1 UBQLN4 UBR1 UBR2 UBR3 UBR4 UBR5 UBR7 UBTD1 UBXN1 UBXN10 UBXN2A UBXN4 UBXN8 UCA1 UCHL5 UCK2 UCKL1 UCP2 UEVLD UFC1 UFD1
UFL1 UFSP1 UFSP2 UGCG UGDH UGGT1 UGP2 UIMC1 ULBP1 ULK1 ULK3 UMPS UNC45A UNC50 UNK UPF3A UQCC1 UQCC2 UQCC3 UQCC5 UQCC6 UQCRB UQCRC1 UQCRC2 UQCRH
UQCRQ URB1 URB1-DT URGCP URM1 UROD USB1 USE1 USF1 USF2 USO1 USP1 USP12 USP14 USP15 USP16 USP20 USP21 USP22 USP24 USP28 USP3 USP32 USP34 USP36
USP38 USP39 USP4 USP40 USP42 USP45 USP47 USP48 USP49 USP53 USP6NL USP8 USP9X USPL1 UTP11 UTP14A UTP15 UTP18 UTP23 UTP25 UTP3 UTP4 UXT VAMP1 VAMP4
VAPA VAPB VASP VAT1 VBP1 VCF1 VCL VCPIP1 VCPKMT VDAC1 VDAC2 VDAC3 VEGFA VEZF1 VEZT VGF VHL VILL VIM VIPAS39 VIRMA VMA12 VMAC VMP1 VPS13B
VPS13D VPS25 VPS26A VPS26B VPS26C VPS28 VPS29 VPS33A VPS33B VPS35 VPS36 VPS37A VPS37B VPS37C VPS39 VPS4A VPS4B VPS50 VPS72 VPS9D1 VRK2 VRK3 VTA1 VTI1A VTRNA1-1
VTRNA1-3 VWDE WAC WARS1 WARS2 WASF2 WASHC2C WASHC4 WASHC5 WASL WBP2 WBP4 WDHD1 WDPCP WDR1 WDR11 WDR12 WDR18 WDR24 WDR25 WDR26 WDR27 WDR3 WDR31 WDR33
WDR36 WDR37 WDR4 WDR43 WDR44 WDR45 WDR45B WDR48 WDR53 WDR55 WDR59 WDR5B WDR6 WDR62 WDR70 WDR73 WDR74 WDR75 WDR77 WDR81 WDR83OS WDR89 WDR91 WDR97 WDSUB1
WEE1 WFDC3 WIPF2 WNK1 WNK4 WRAP53 WRN WRNIP1 WSB1 WSB2 WT1 WT1-AS WTAP XBP1 XIST XKR9 XPC XPNPEP3 XPO1 XPO5 XPO7 XPOT XRCC2 XRCC4 XRCC5
XRCC6 XRN1 XRN2 XRRA1 XTBD1 XYLB YAE1 YARS1 YARS2 YBEY YBX1 YEATS4 YES1 YIF1A YIF1B YIPF2 YIPF3 YIPF4 YIPF6 YJU2 YKT6 YME1L1 YOD1 YPEL1 YPEL4
YTHDC1 YTHDC2 YTHDF2 YTHDF3 YWHAE YWHAG YWHAH YWHAH-AS1 YWHAQ YWHAZ YY1 YY1AP1 ZBED11 ZBED4 ZBED5 ZBED6 ZBED8 ZBED8L ZBTB1 ZBTB10 ZBTB2 ZBTB21 ZBTB25 ZBTB26 ZBTB3
ZBTB35 ZBTB37 ZBTB4 ZBTB40 ZBTB43 ZBTB45 ZBTB49 ZBTB5 ZBTB7A ZBTB7B ZC3H10 ZC3H11A ZC3H12A ZC3H13 ZC3H14 ZC3H15 ZC3H18 ZC3H3 ZC3H4 ZC3H6 ZC3H7A ZC3H8 ZC3HAV1 ZC3HC1 ZCCHC10
ZCCHC17 ZCCHC2 ZCCHC3 ZCCHC4 ZCCHC7 ZCCHC8 ZCCHC9 ZCRB1 ZCWPW1 ZDHHC12 ZDHHC17 ZDHHC3 ZDHHC4 ZDHHC5 ZDHHC6 ZDHHC7 ZEB2 ZEB2-AS1 ZER1 ZFAND1 ZFAND2A ZFAND2B ZFAND3 ZFAND5 ZFAS1
ZFC3H1 ZFP1 ZFP36 ZFP36L1 ZFP36L2 ZFP62 ZFP64 ZFP91 ZFP91-CNTF ZFPL1 ZFPM2 ZGRF1 ZHX1 ZHX1-C8orf76 ZKSCAN1 ZKSCAN2 ZKSCAN3 ZKSCAN5 ZKSCAN8 ZMAT2 ZMIZ1 ZMPSTE24 ZMYM1 ZMYND19 ZMYND8
ZNF10 ZNF100 ZNF101 ZNF121 ZNF133 ZNF138 ZNF140 ZNF143 ZNF146 ZNF148 ZNF160 ZNF165 ZNF169 ZNF180 ZNF181 ZNF182 ZNF184 ZNF189 ZNF195 ZNF2 ZNF200 ZNF202 ZNF205 ZNF207 ZNF212
ZNF213 ZNF215 ZNF219 ZNF23 ZNF24 ZNF248 ZNF250 ZNF251 ZNF252P ZNF252P-AS1 ZNF253 ZNF254 ZNF260 ZNF263 ZNF267 ZNF271P ZNF273 ZNF274 ZNF276 ZNF280C ZNF282 ZNF292 ZNF3 ZNF317 ZNF319
ZNF321P ZNF326 ZNF333 ZNF335 ZNF33A ZNF33B ZNF34 ZNF346 ZNF35 ZNF367 ZNF384 ZNF391 ZNF394 ZNF397 ZNF398 ZNF408 ZNF410 ZNF414 ZNF425 ZNF426 ZNF428 ZNF429 ZNF431 ZNF432 ZNF436
ZNF436-AS1 ZNF440 ZNF446 ZNF45 ZNF451 ZNF460 ZNF473 ZNF48 ZNF480 ZNF487 ZNF490 ZNF493 ZNF496 ZNF497 ZNF500 ZNF501 ZNF510 ZNF512 ZNF513 ZNF517 ZNF518A ZNF524 ZNF542P ZNF544 ZNF546
ZNF554 ZNF556 ZNF557 ZNF561 ZNF562 ZNF564 ZNF565 ZNF566 ZNF57 ZNF574 ZNF581 ZNF584 ZNF593 ZNF595 ZNF596 ZNF598 ZNF600 ZNF611 ZNF614 ZNF616 ZNF619 ZNF621 ZNF622 ZNF623 ZNF627
ZNF638 ZNF644 ZNF646 ZNF653 ZNF655 ZNF668 ZNF669 ZNF670 ZNF670-ZNF695 ZNF672 ZNF674 ZNF678 ZNF680 ZNF687 ZNF688 ZNF689 ZNF692 ZNF7 ZNF700 ZNF701 ZNF706 ZNF708 ZNF718 ZNF721 ZNF74
ZNF747 ZNF75A ZNF76 ZNF761 ZNF764 ZNF767P ZNF768 ZNF77 ZNF770 ZNF775 ZNF777 ZNF778 ZNF780A ZNF786 ZNF788P ZNF789 ZNF79 ZNF791 ZNF792 ZNF8 ZNF800 ZNF816 ZNF816-ZNF321P ZNF83 ZNF830
ZNF837 ZNF843 ZNF846 ZNF92 ZNF93 ZNFX1 ZNHIT2 ZNHIT6 ZRANB2 ZRANB3 ZSCAN12 ZSCAN21 ZSCAN22 ZSCAN25 ZSCAN30 ZSCAN31 ZSCAN9 ZUP1 ZW10 ZWILCH ZWINT ZYG11A ZYX ZZEF1 ZZZ3

Set: PML_K562_hg19_1
